TG(14:1(9Z)/20:4(8Z,11Z,14Z,17Z)/20:5(5Z,8Z,11Z,14Z,17Z))
Homo sapiens, Harmonizome dataset HMDB Metabolites of Enzymes

Link: http://www.hmdb.ca/metabolites/HMDB48318
Set type: metabolite
Association: protein-metabolite associations by manual literature curation
Measurement: association by literature curation

Genes (34):
- APOA1 (apolipoprotein A1)
- APOA4 (apolipoprotein A4)
- APOA5 (apolipoprotein A5)
- APOB (apolipoprotein B)
- APOC3 (apolipoprotein C3)
- APOE (apolipoprotein E)
- CD36 (CD36 molecule (CD36 blood group))
- CEL (carboxyl ester lipase)
- CES1 (carboxylesterase 1)
- CETP (cholesteryl ester transfer protein)
- CPT1A (carnitine palmitoyltransferase 1A)
- CPT1B (carnitine palmitoyltransferase 1B)
- CPT2 (carnitine palmitoyltransferase 2)
- DGAT1 (diacylglycerol O-acyltransferase 1)
- DGAT2 (diacylglycerol O-acyltransferase 2)
- LIPA (lipase A, lysosomal acid type)
- LIPC (lipase C, hepatic type)
- LIPE (lipase E, hormone sensitive type)
- LIPF (lipase F, gastric type)
- LIPG (lipase G, endothelial type)
- LPL (lipoprotein lipase)
- MGLL (monoglyceride lipase)
- MOGAT1 (monoacylglycerol O-acyltransferase 1)
- MOGAT2 (monoacylglycerol O-acyltransferase 2)
- MOGAT3 (monoacylglycerol O-acyltransferase 3)
- MTTP (microsomal triglyceride transfer protein)
- P4HB (prolyl 4-hydroxylase subunit beta)
- PLB1 (phospholipase B1)
- PNLIP (pancreatic lipase)
- PNLIPRP1 (pancreatic lipase related protein 1)
- PNLIPRP2 (pancreatic lipase related protein 2 (gene/pseudogene))
- PNPLA3 (patatin like domain 3, 1-acylglycerol-3-phosphate O-acyltransferase)
- PNPLA4 (patatin like domain 4, phospholipase and triacylglycerol lipase)
- SLC27A1 (solute carrier family 27 member 1)
